Organism: Bos taurus
Source: Gene Ontology annotations
Aspect: cellular component
Evidence codes: IEA electronic annotation; ISS sequence or structural similarity

Genes annotated directly (1):
- PRPF4 (pre-mRNA splicing tri-snRNP complex factor PRPF4): part of, IEA; ISS

GO term: U4/U6 snRNP
A ribonucleoprotein complex that contains the extensively base paired small nuclear RNAs U4 and U6, a heptameric ring of Sm proteins associated with U4, the Lsm2-8 heptameric ring complex associated with U6, as well as several proteins that are unique to the U4 snRNP or U6 snRNPs, some of which remain associated with the U4/U6 snRNA both while the U4 snRNP is free or assembled into a series of spliceosomal complexes.
Identifier: GO:0071001
Parent terms: is a spliceosomal snRNP complex
